Set: mmu-miR-1893
Species: Mus musculus
Database: Enrichr library TargetScan microRNA 2017
Set type: predicted targets of a microRNA
Resource: http://www.targetscan.org/

Genes (177):
Rbm47, Sppl3, Cant1, Rag1, Mmp16, Gga1, Stx17, Gpt2, Ywhag, Npas4, Hcn2, Tnfrsf12a, Rbfox3, Podxl2, Septin1, Fam219a, Hand1, Tesmin, Tnrc6c, Gpx3, Dda1, LINC01465, a, Sppl2b, Pax8,
Jun, C5ORF38, Mical2, Pde4d, HLA-DOA, Erc1, Sdk2, Dpy19l3, Kcng4, Kmt5a, Rtkn2, Cebpa, Jdp2, Mkln1, Klrg1, KIAA0930, C1qtnf5, Sox3, Mipol1, Scarf2, Klf13, Nnat, Nog, Capn9, Prkag2,
Yif1b, Sgsm2, Rtl8b, Nkx2-1, Ntng2, Ski, Sox11, Creb5, Gstm4, Sec14l3, Fgf18, Rtl8a, Foxd1, Ttbk1, Mapre2, Dhx33, Smg7, Btbd2, Nod1, Fbxl20, Atp2a3, Slc12a5, Coro1c, Sec14l2, Cables2,
Fbxo2, Phlda1, Uhrf1, Slc7a14, Dcakd, Nuak1, Lhx8, Rps6ka2, Tmem121, Pacs1, Lrfn1, Tmem268, Pou3f1, Sox12, Elovl5, Thpo, Neurod2, Cebpb, Tulp1, Lhfpl3, Slc41a1, Phip, Gas2l1, Prkci, Atg2b,
App, Epha5, Nln, Casz1, Larp6, Ppp2r5e, Tmem64, Cep350, Otp, Pcyox1l, Mfhas1, Krt77, Itgb4, Col15a1, Tsnax, Hmx1, Onecut2, Ednra, Irs2, Pitx1, Capn11, Tnfsf13b, Cubn, Nfix, Sost,
Has3, Ccdc184, Prkar1a, Cx3cl1, Lgmn, Tlx3, H2ax, Agap2, Sox4, Slc25a35, Lman1, Tbx5, Lpcat1, Prkag1, Coil, Kcne5, Adamtsl1, Dmrta2, Pnma1, Tbx1, Agap3, Pax2, Pomp, Cnksr3, Dcp1a,
St8sia1, Metap1, Tln2, Snapc5, Calm3, Olig1, Marveld1, Acap2, Ank1, Mfrp, Ano4, Wnt7b, Cacng7, Myo10, Gprin1, B3gat1, Flrt1, Lrrc24, Pou6f1, Sod3, Rnf39, Sox1, Clybl, Sdk1, Dio3,
Ralgps2, Prdm12
